Organism: Homo sapiens
Source: ChEA3 tissue library, breast
Content: genes co-expressed with the factor in samples of this tissue

Co-expressed genes (300):
MOB1A, CREB1, CGGBP1, LYSMD3, TBC1D23, PJA2, ANKRD28, SP3, VAMP7, ERBIN, EPS15, ZMYM4, FOXN2, RNF138, NXT2, ZFR, IPO11, ATE1, GABPA, CD2AP, PHF3, MTPN, PCNP, STAG1, AGTPBP1,
BLTP3B, RAB8B, PIKFYVE, POLR2M, C6orf62, MATR3, SMAD5, LZIC, FNIP1, ZBTB34, RC3H2, MIB1, TENT2, PCGF5, WDFY1, DCUN1D4, RLIM, RAP2A, G3BP2, DCK, CCSAP, APPL1, MARCHF7, MBNL1, C3orf38,
MOB1B, BNIP3L, RAB28, ZBTB14, ZNF24, WDR48, ZBTB41, PPM1A, ARMC8, ZZZ3, MIER3, STAM2, RIMOC1, UBXN2B, CLCN3, MANEA, UHMK1, WDSUB1, SLC71A1, SMARCAD1, SEPTIN2, VCPIP1, CUL4B, MAP4K5, RFX3,
OSBPL8, BNIP2, AZI2, TWSG1, TRAK2, TRIP12, KIF2A, ZNF510, ZNF184, ZNF644, DENND4C, HNRNPLL, MIER1, LIN54, WAPL, WDR44, GPBP1L1, PDIK1L, USP12, CHM, QKI, LNPK, SENP1, MAP3K2, NEDD1,
HMGN4, ARB2A, DCAF12, SMARCA5, ERCC6L2, HIPK3, NIN, ASF1A, TEC, CDC42, NUP153, MKLN1, ZFX, DCLRE1A, ARL5B, PUM2, POT1, SP4, ZMYM1, SUSD1, TASOR, CASP3, KIAA1586, FBXL4, SEPTIN7,
TBCEL, SHOC2, LIN7C, TCEA1, CAPZA1, SETX, ZNF322, FHIP2A, USP9X, PDS5A, UBE2J1, CEP170, BMP2K, TRAPPC8, PRIMPOL, YTHDF3, PPP4R2, C18orf54, ORC3, TMEM263, SACM1L, NEK7, CNST, PKN2, ZNF25,
SF3B1, CEP120, LRRC40, DNAJC13, AFTPH, FGFR1OP2, KCTD20, RBM18, ZFAND1, CKAP2, PIBF1, GTF2A1, CEP192, THAP1, ETAA1, TADA1, UBA3, FAM13B, DPYD, HS2ST1, CALM2, RLF, ATL3, LTN1, FCHO2,
NCOA4, RAB27B, RNF38, VMA21, APAF1, ZNF227, ARL6IP6, AP5M1, ZBTB33, GPBP1, COPS4, PHF6, DNAJB14, TOPBP1, RBM27, RNF2, AP1S2, RAD17, RIOK3, ZC3H11A, CBLL1, TCF12, PICALM, FBXW11, RP11-111K18.1,
TAB2, CLOCK, ZNF367, RAB10, PTBP3, ANKRD13C, AHCTF1, STRN, ICE1, WDR35, OBI1, CHIC1, ZNF189, SSX2IP, FOXJ3, NUDT21, UBE2K, SWT1, RCHY1, RP11-598P20.3, ARHGAP5, SAXO6, ZNF654, EIF4G2, STAM,
CRBN, DDAH1, DMXL1, LATS1, SCAF8, SAMTOR, VN1R81P, CANX, SSR1, SCP2, STXBP3, ZNF148, ACTR3, ZNF22, CMPK1, SKIC3, RNMT, SLF2, NBAS, ZNF146, ZNF280C, RPRD1A, CCNG1, PGM3, RNF169,
ETNK1, PGRMC1, GOLGA7, PPP1CB, UBR2, MMGT1, MSANTD3-TMEFF1, YES1, PWWP2A, RO60, KLF3, FNDC3A, ZNF260, C4orf46, SRP9, MTM1, NRDC, CDYL, TAF9B, RNF11, EXOC6, FBXO8, TDP2, MAPK1, CDC42SE2,
VEZF1, PAIP2, ACBD5, NUP58, AQR, SNX2, CEP44, SPIN1, ZBTB6, TXNDC16, ZNF507, ARFIP1, CAAP1, ECPAS, ARFGEF2, RYBP, MED14, MICU1, UBQLN1, MBNL2, CNOT1, ABCC4, BRWD3, FBXO28, GNPDA2

Transcription factor: ATF2 (activating transcription factor 2)
